Organism: Homo sapiens
Source: HGNC gene groups

Members (7):
- DPP10 (dipeptidyl peptidase like 10)
- DPP4 (dipeptidyl peptidase 4)
- DPP6 (dipeptidyl peptidase like 6)
- DPP7 (dipeptidyl peptidase 7)
- DPP8 (dipeptidyl peptidase 8)
- DPP9 (dipeptidyl peptidase 9)
- FAP (fibroblast activation protein alpha)

Gene group: DASH family
References: PMID:11755200, PMID:26671446.
Identifier: HGNC group 1205
